Organism: Mus musculus
Source: miEAA, TransmiR Transcription factors precursor

microRNAs (13):
mmu-mir-7058, mmu-mir-132, mmu-mir-8120, mmu-mir-12188, mmu-mir-212, mmu-mir-5103, mmu-mir-707, mmu-mir-7039, mmu-mir-1894, mmu-mir-541, mmu-mir-7012, mmu-mir-7007, mmu-mir-343

microRNA set: Mitf
